Gene list: pyroptotic inflammatory response
Species: Homo sapiens
Database: Harmonizome dataset GO Biological Process Annotations 2025
Link: http://amigo.geneontology.org/amigo/term/GO:0070269
Set type: biological process
Association: gene-biological process associations from curated gene annotations
Measurement: association by literature curation

Genes (31):
CARD8, CASP1, DHX9, CASP6, NLRP9, NLRP1, CASP8, MEFV, AIM2, NLRP3, ELANE, TREM2, CASP4, GSDMC, APIP, CASP3, NLRC4, DPP9, NINJ1, TRIM21, PYCARD, GSDMD, GZMA, GZMB, GSDME,
MAP3K20, GSDMB, GSDMA, IFI27, NAIP, ZBP1
